Set: primary miRNA processing (GO:0031053)
Species: Drosophila melanogaster
Database: FlyEnrichr library GO Biological Process GeneRIF Predicted zscore
Set type: genes predicted for the term from their co-expression with genes already linked to it

Genes (18):
Cep135 pzg asl XNP rept egg Cap-D2 polo Prp40 Klp67A Bub3 pch2 Uba2 Chro wls Caf1-55 CoRest Incenp
